cytidine kinase activity
Xenopus tropicalis, Gene Ontology annotations

Catalysis of the reaction: ATP + cytidine = ADP + CMP.

Identifier: GO:0043771
Parent terms: is a nucleoside kinase activity
Aspect: molecular function
Evidence codes: IEA electronic annotation; ISS sequence or structural similarity

Genes annotated directly (1):
- uck2 (uridine-cytidine kinase 2): enables, ISS; IEA
